POLA1 (DNA polymerase alpha 1, catalytic subunit)
Homo sapiens, TransmiR v3, ChIP-seq

Level 1: binding at a predicted promoter (17):
hsa-mir-2276 hsa-mir-4647 hsa-mir-1289-1 hsa-mir-3185 hsa-mir-8065 hsa-mir-7978 hsa-mir-1284 hsa-mir-2682 hsa-mir-4314 hsa-mir-2054 hsa-mir-508 hsa-mir-3921 hsa-mir-137 hsa-mir-4671 hsa-mir-653 hsa-mir-8083 hsa-mir-489

Level 2: binding at a promoter supported by high-throughput data (2):
hsa-mir-196a-1, hsa-mir-6866
